Organism: Aspergillus nidulans FGSC A4
Source: Gene Ontology annotations
Aspect: biological process
Evidence codes: IBA biological aspect of ancestor

Genes annotated directly (3):
- ANIA_04843 (oligo-1,6-glucosidase agdG): involved in, IBA
- ANIA_05012 (uncharacterized protein): involved in, IBA
- ANIA_10420 (glycoside hydrolase family 13 protein): involved in, IBA

GO term: sucrose catabolic process
The chemical reactions and pathways resulting in the breakdown of sucrose, the disaccharide fructofuranosyl-glucopyranoside.
Identifier: GO:0005987
Synonyms: sucrose breakdown; sucrose catabolism; sucrose degradation
Parent terms: is a sucrose metabolic process; is a disaccharide catabolic process
